microRNA set: NONMMUG024918
Species: Mus musculus
Database: miEAA, NPInter precursor

microRNAs (2):
mmu-mir-27a, mmu-mir-27b
